NSC-119915
Homo sapiens, DGIdb

Targets (8):
- ALOX15 (arachidonate 15-lipoxygenase): DTC
- CDC25B (cell division cycle 25B): DTC
- EYA2 (EYA transcriptional coactivator and phosphatase 2): DTC
- FEN1 (flap structure-specific endonuclease 1): DTC
- HPGD (15-hydroxyprostaglandin dehydrogenase): DTC
- HSD17B10 (hydroxysteroid 17-beta dehydrogenase 10): DTC
- HSPA8 (heat shock protein family A (Hsp70) member 8): DTC
- STAT6 (signal transducer and activator of transcription 6): DTC
